Structure: larval thoracic segment
Species: Drosophila melanogaster
Database: Alliance of Genome Resources curated wild-type expression
Description: Any thoracic segment of the larva.
Identifier: FBbt:00001742
Parent terms: is a thoracic segment; is a larval segment; part of larval thorax
Child terms with annotated genes: larval prothoracic segment (30); larval mesothoracic segment (678); larval metathoracic segment (123); dorsal thoracic disc (666); leg disc (294); larval thoracic perisympathetic organ (7); larval thoracic dorsal sensory cluster (2); larval thoracic lateral sensory cluster (4); larval thoracic ventral sensory cluster group (7); adepithelial cell of leg disc (5); larval thoracic neuromere (12)
Further genes annotated only to more specific terms: 757

Genes expressed here (3):
- ap (apterous): (first instar larval stage, in situ reporter) PMID:9806924; (first instar larval stage, immunohistochemistry) PMID:9806924
- Dop2R (Dopamine 2-like receptor): (third instar larval stage, immunohistochemistry) PMID:17443795
- Pburs (Partner of Bursicon): (third instar larval stage, immunohistochemistry) PMID:15703293; (third instar larval stage, RNA in situ) PMID:15703293
